# positive regulation of opsonization

Organism: Homo sapiens
Source: Harmonizome dataset GO Biological Process Annotations 2023
Set type: biological process
Association: gene-biological process associations from curated gene annotations
Measurement: association by literature curation

Genes (9):
FCN3 MYO18A COLEC11 COLEC10 PLA2G5 FCN1 FCN2 MBL2 CFP

Link: http://amigo.geneontology.org/amigo/term/GO_1903028
